# TG(24:1(15Z)/20:4(5Z,8Z,11Z,14Z)/18:3(6Z,9Z,12Z))

Organism: Homo sapiens
Source: Harmonizome dataset HMDB Metabolites of Enzymes
Set type: metabolite
Association: protein-metabolite associations by manual literature curation
Measurement: association by literature curation

Genes (34):
LIPA, LIPE, MOGAT2, CPT1A, PNLIP, APOA4, CES1, APOC3, CETP, SLC27A1, PNPLA4, APOB, DGAT2, APOA5, CEL, LIPG, DGAT1, MTTP, PLB1, LPL, CD36, APOE, P4HB, APOA1, LIPF,
PNLIPRP1, MOGAT3, MOGAT1, CPT2, PNLIPRP2, PNPLA3, CPT1B, LIPC, MGLL

Link: http://www.hmdb.ca/metabolites/HMDB52223
